# protein tyrosine kinase activity

Organism: Schizosaccharomyces pombe
Source: Gene Ontology annotations
Aspect: molecular function
Evidence codes: EXP inferred from experiment; IBA biological aspect of ancestor; IDA direct assay; IEA electronic annotation

Catalysis of the reaction: ATP + a protein tyrosine = ADP + protein tyrosine phosphate.

Genes annotated directly (8):
- cki1 (serine/threonine protein kinase (CK1 family) Cki1): enables, IDA (has input cki1) PMID:7803855
- gsk3 (serine/threonine protein kinase Gsk3): enables, IDA (has input gsk3) PMID:8524294
- hhp1 (serine/threonine protein kinase (CK1 family) Hhp1): enables, IDA (has input hhp1) PMID:7803855
- hhp2 (serine/threonine protein kinase (CK1 family) Hhp2): enables, IDA (has input hhp2) PMID:7803855; IEA
- mik1 (M phase inhibitor protein kinase Mik1): enables, IDA (has input cdc2) PMID:7982971; IBA
- pom1 (DYRK family cell polarity protein kinase Pom1): enables, EXP PMID:19474792; EXP PMID:24508166; EXP PMID:25720772; IEA
- ppk15 (serine/threonine protein kinase Ppk15): enables, IBA
- wee1 (protein kinase Wee1): enables, IDA (has input cdc2; part of negative regulation of G2/M transition of mitotic cell cycle) PMID:1372994; IDA (has input wee1) PMID:1825699; IDA (has input wee1) PMID:8256510; IBA; 1 more

Genes annotated directly: enables, IEA (5):
- wis1 (mitogen-activated protein kinase kinase Wis1)
- byr1 (MAP kinase kinase Byr1)
- mph1 (dual-specificity protein kinase Mph1)
- pek1 (MAP kinase kinase Pek1)
- lkh1 (dual-specificity)

Identifier: GO:0004713
Synonyms: protein-tyrosine kinase activity
Parent terms: is a protein kinase activity
Child terms with annotated genes: non-membrane spanning protein tyrosine kinase activity (1)
